Organism: Mus musculus
Source: CellMarker 2.0
Tissue: Brain
Condition: normal

Marker genes (5):
- Adra1a (adrenergic receptor, alpha 1a): experiment (PMID 32127543)
- Bmp3 (bone morphogenetic protein 3): experiment (PMID 32127543)
- Gabrq (gamma-aminobutyric acid type A receptor subunit theta): experiment (PMID 32127543)
- Itga4 (integrin alpha 4): experiment (PMID 32127543)
- Pou3f1 (POU domain, class 3, transcription factor 1): experiment (PMID 32127543)

Cell type: von Economo neuron(VEN), Brain
Papers: Transcriptomic evidence that von Economo neurons are regionally specialized extratelencephalic-projecting excitatory neurons. Nature communications 2020 (PMID 32127543)
